NFE2L2 (NFE2 like bZIP transcription factor 2) (part 5 of 6)
Homo sapiens, UniBind robust binding sites

Method: ChIP-seq peaks with a well-placed motif match, within 1000 bases of a transcription start site; from most of the collection's experiments

Genes with a site, most supported first, continued:
WNT9B, ITGB3, ENSG00000259753, EFCAB13, ENSG00000228782, ENSG00000291120, OSBPL7, LRRC46, MRPL10, SCRN2, SP6, AC018521.7, PNPO, ENSG00000234494, AC018521.2, CDK5RAP3, COPZ2, CBX1, SKAP1-AS2, HOXB-AS1, HOXB4, HOXB6, HOXB7, SNF8, ENSG00000289021,
IGF2BP1, ENSG00000251461, B4GALNT2, PHOSPHO1, ZNF652, ZNF652-AS1, NGFR, ENSG00000279036, NXPH3, FAM117A, AC009720.1, ITGA3, PICART1, PDK2, PPP1R9B, H1-9P, XYLT2, LRRC59, CHAD, ABCC3, AC005921.2, LUC7L3, TOB1, TOB1-AS1, SPAG9,
NME1-NME2, NME1, NME2, ENSG00000279089, TOM1L1, MMD, TMEM100, NOG, DGKE, C17orf67, MIR3614, TRIM25, AC015912.3, LOC101927557, AC015813.4, VEZF1, ENSG00000280233, SRSF1, ENSG00000266086, ENSG00000279069, TSPOAP1, SUPT4H1, MTMR4, ENSG00000289147, SEPTIN4,
LOC124904154, RNU1-108P, RNVU1-34, RAD51C, TEX14, IGBP1C, SMG8, GDPD1, YPEL2, MIR4729, TUBD1, RPS6KB1, WFDC21P, AC025048.1, CA4, SCARNA20, USP32, TBX2, AC005746.2, AC080038.2, LOC105371856, AC005828.4, CYB561, DCAF7, ENSG00000288894,
TACO1, STRADA, TCAM1P, GH2, GH1, ICAM2, POLG2, MIR6080, ENSG00000291117, ENSG00000272400, ENSG00000264057, RGS9, AXIN2, RNA5SP444, CACNG4, ENSG00000289877, PITPNC1, NOL11, ENSG00000237854, LOC124904048, ENSG00000291214, ENSG00000267472, WIPI1, ENSG00000230258, KCNJ2,
KCNJ2-AS1, SOX9, SOX9-AS1, COG1, LINC00469, RPL38, AC064805.1, NHERF1, ENSG00000266036, MIR3615, FDXR, USH1G, OTOP2, KCTD2, TRIM80P, MIF4GD-DT, ENSG00000265342, TMEM94, MYO15B, AC087749.2, GALK1, UNK, MIR4738, ACOX1, TEN1,
TEN1-CDK3, CDK3, FOXJ1, RNF157-AS1, RNF157, ENSG00000267518, PRCD, ST6GALNAC1, MGAT5B, SEPTIN9-DT, TMC6, IL40, TK1, AFMID, BIRC5, ENSG00000267676, LINC01993, ENGASE, CBX2, AC100791.2, CBX4, AC100791.1, LINC01979, GAA, CARD14,
ENDOV, RNF213-AS1, AC120024.1, ENSG00000290024, LOC124904076, CHMP6, ENSG00000280351, AC127496.5, BAIAP2-DT, MIR657, MIR3065, MIR338, CEP131, SLC38A10, ENSG00000185168, RENO1, ENSG00000263154, BAHCC1, MIR4740, ENSG00000278200, ENSG00000289140, ENSG00000289182, FSCN2, SLC25A10, PPP1R27,
ENSG00000262831, AC145207.2, ANAPC11, ALYREF, NPB, PCYT2, NOTUM, LRRC45, GPS1, RFNG, AC129510.1, AC132872.2, AC132872.3, NARF, NARF-AS2, ENSG00000279744, FOXK2, FN3KRP, ENSG00000263063, QTGAL, METRNL, COLEC12, LINC01925, CLUL1, ENSG00000176912,
ENOSF1, YES1, AP000894.4, ENSG00000266575, LOC105371956, SMCHD1, CBX3P2, MYL12A, AP005329.3, MYL12B, MYL12-AS1, LINC01895, ENSG00000177337, ENSG00000264575, ZBTB14, TMEM200C, LOC121725015, AP001021.3, LINC01387, ARHGAP28, RAB12, AP000864.1, AP001033.3, RALBP1, RAB31,
TXNDC2, NAPG, CHMP1B, ENSG00000267165, MPPE1, AP001269.4, ANKRD62, LOC100533852, ENSG00000280302, ENSG00000289550, AP005264.1, CEP192, ENSG00000266969, RNMT, MIMS1, ROCK1, ESCO1, SNRPD1, ABHD3, MIR133A1HG, RBBP8, AC090912.1, MIR4741, AC011731.1, SLC35D4,
RMC1, RPL23AP77, LINC02958, TTC39C-AS1, OSBPL1A, KCTD1, RNF125, ENSG00000263917, GAREM1, LOC112268208, DTNA, DTNA-AS1, ZNF271P, AC011815.1, ZNF396, ELP2, SLC39A6, ENSG00000288917, MOCOS, COSMOC, AC055840.1, SETBP1, ENSG00000280365, ENSG00000267101, SLC14A2,
LOC100422497, PSTPIP2, LOXHD1, PIAS2, KATNAL2, HDHD2, CTIF, ENSG00000267764, C18orf32, AC100778.3, MIR1539, RPL17-C18orf32, RPL17, SNORD58B, MYO5B, CXXC1, SKA1, ME2, SMAD4, ENSG00000289868, ENSG00000280098, C18orf54, STARD6, LINC01929, TCF4-AS1,
ENSG00000267402, LOC105372126, ONECUT2, AC100847.1, NARS1, ATP8B1-AS1, AC027097.2, ATP8B1, ENSG00000267396, TNFRSF11A, AC064801.1, BCL2, KDSR, KDSR-DT, VPS4B, HMSD, SERPINB8, LOC105372165, CDH19, CCDC102B, LINC01910, RPS2P6, LINC02864, ENSG00000289131, TIMM21,
FBXO15, RN7SL551P, AC090398.2, ZNF407, ZNF407-AS1, PTGR3, ENSG00000264116, ZNF516, ZNF516-DT, ENSG00000266256, ZNF236, ZNF236-DT, ATP9B, CTDP1, CTDP1-DT, AC068473.5, AC021594.2, SLC66A2, RBFA, AC090360.1, MIER2, MADCAM1, TPGS1, ENSG00000266933, CDC34,
POLRMT, FGF22, RNF126, AC004156.1, ENSG00000267530, LOC101928450, PRTN3, R3HDM4, ARID3A, WDR18, GRIN3B, CNN2, GPX4, SBNO2, ATP5F1D, GAMT, DAZAP1, C19orf25, REEP6, PCSK4, MBD3, ADAT3, SCAMP4, OAZ1, ENSG00000273734,
AC005258.2, SPPL2B, LSM7, TIMM13, RNU6-993P, SGTA, ZNF554, ZNF555, ENSG00000288906, TLE2, TLE5, GNA11, NFIC, ENSG00000252408, MFSD12, AC005786.2, ENSG00000266959, ENSG00000279590, AC004637.1, TJP3, MRPL54, ENSG00000289254, PIAS4, ZBTB7A, MAP2K2,
CREB3L3, EBI3, YJU2, ENSG00000280247, STAP2, MPND, SH3GL1, MIR4746, UBXN6, HDGFL2, SEMA6B, TIPE1, MIR7-3HG, MIR7-3, TICAM1, UHRF1, KDM4B, LONP1, FUT6, VMAC, ENSG00000267314, RANBP3, RANBP3-DT, RFX2, ENSG00000284490,
MLLT1, CLPP, AC011491.3, SLC25A23, TUBB4A, CD70, AC008760.2, GPR108, MIR6791, VAV1, ZNF557, MBD3L3, INSR, PEX11G, ENSG00000267952, ZNF358, ENSG00000268614, STXBP2, AC008763.1, EVI5L, MAP2K7, AC010336.1, SNAPC2, AC010336.2, CTXN1,
ENSG00000269139, ENSG00000167774, RPS28, NDUFA7, KANK3, MIR4999, ADAMTS10, ACTL9, OR7E24, ZNF266, ENSG00000287275, ZNF121, ZNF561, ZNF561-AS1, ENSG00000266950, FBXL12, LOC124900430, ANGPTL6, EIF3G, DNMT1, S1PR2, ICAM1, ICAM4, ICAM4-AS1, ICAM5,
RAVER1, AC114271.1, TYK2, CDC37, MIR1181, ATG4D, KRI1, CDKN2D, MIR199A1, TMED1, C19orf38, ENSG00000267082, EPOR, PRKCSH, ODAD3, MIR7974, ZNF653, ENSG00000267477, ACP5, ENSG00000249840, ZNF833P, ENSG00000289985, ZNF440, ZNF433-AS1, ENSG00000286098,
ENSG00000214189, ENSG00000290812, ZNF44, ZNF442, ZNF799, ENSG00000268744, ZNF443, ENSG00000268870, ENSG00000269242, DHPS, ENSG00000285589, TNPO2, GET3, HOOK2, AC018761.3, PRDX2, THSD8, MAST1, DNASE2, AC020934.2, KLF1, GCDH, SYCE2, MIR5695, FARSA,
RAD23A, NACC1, STX10, IER2, ENSG00000267582, MIR27A, MIR23A, MIR24-2, PODNL1, DCAF15, RFX1, AC022098.4, IL27RA, AC022098.2, PALM3, MISP3, MIR1199, C19orf67, LOC124904642, DDX39A, PTGER1, ADGRE2, BRD4, LOC124904643, WIZ,
RASAL3, ENSG00000288618, CLEC4OP, ENSG00000291059, ENSG00000267517, ENSG00000279198, RAB8A, FAM32A, AP1M1, AC020911.3, KLF2, C19orf44, CALR3, CHERP, AC008764.6, SLC35E1, LOC105372295, AC008764.7, ENSG00000279748, MED26, ENSG00000141979, SIN3B, USE1, ANKLE1, MRPL34,
ABHD8, ANO8, PLVAP, MVB12A, AC010319.3, AC010319.5, PGLS, PGLS-DT, UNC13A, FCHO1, B3GNT3, RPL18A, CCDC124, KCNN1, MAST3, IL12RB1, PIK3R2, ENSG00000268173, MPV17L2, RAB3A, LSM4, PGPEP1, ISYNA1, FKBP8, CRTC1,
GDF1, CERS1, COPE, DDX49, HOMER3, SUGP2, ARMC6, ENSG00000288837, ENSG00000064489, RFXANK, BORCS8, ENSG00000267178, PBX4, LPAR2, GMIP, ZNF101, ZNF14, ZNF253, ZNF93, MIR1270, LOC105372321, LINC00664, ZNF429, AC123912.1, AC123912.2,
ENSG00000274503, ZNF43, ZNF724, ENSG00000269107, ENSG00000283201, AC092329.4, ZNF675, ZNF681, RPSA2, ZNF276-AS1, LINC00662, LINC02987, AC005616.1, C19orf12, ENSG00000289030, URI1, TSHZ3, ENSG00000267662, PDCD5, ENSG00000290058, CEP89, FAAP24, GPATCH1, AC008738.1, SLC7A10,
PEPD, PDCD2L, UBA2, LOC124904695, WTIP, ZNF302, SCGB2B2, ENSG00000279329, ZNF30, ENSG00000270876, GRAMD1A, ENSG00000269303, SCN1B, LGI4, FXYD7, LSR, USF2, ENSG00000288942, ETV2, COX6B1, ZBTB32, IGFLR1, LIN37, ARHGAP33, TYROBP,
ENSG00000267786, SDHAF1, ALKBH6, ENSG00000248101, LOC101927572, TBCB, POLR2I, ENSG00000279504, ZFP14, ZFP82, ZNF566, ZNF566-AS1, CTBP2P7, ZNF567, ENSG00000225975, ZNF345, ENSG00000291239, ZNF568, ZNF585A, ZNF585B, ZNF875, ZNF527, ZNF570, ZNF569, ZNF540,
ZNF571, ZNF781, DPF1, PPP1R14A, YIF1B, KCNK6, PSMD8, RYR1, AC104534.1, ECH1, RINL, SARS2, MRPS12, AC010605.1, FBXO27, ENSG00000213926, ENSG00000290031, ZFP36, PLEKHG2, DYRK1B, FBL, ENSG00000187534, ZNF546, ZNF780A, AC005614.1,
ENSG00000269749, TTC9B, AC118344.1, SERTAD1, AC010271.2, SERTAD3, SERTAD3-AS1, SHKBP1, LTBP4, ACTMAP, SNRPA, RAB4B, ENSG00000171570, ENSG00000237118, CYP2S1, AXL, B9D2, PCAT19, RPS19, TMEM145, ZNF575, XRCC1, PINLYP, L34079.3, ENSG00000268361,
IRGQ, ZNF576, SRRM5, SMG9, ZNF221, ZNF223, ZNF225-AS1, ZNF225, ZNF234, ENSG00000289428, ZNF227, ZNF235, ZNF180, PVR, MIR4531, CEACAM16-AS1, ENSG00000288773, MIR8085, NECTIN2, APOE, APOC1P1, GEMIN7, PPP1R37, TRAPPC6A, BLOC1S3,
EXOC3L2, ERCC2, FOSB, VASP, EML2, SYMPK, FOXA3, IRF2BP1, MYPOP, LOC93429, HIF3A, CCDC8, ENSG00000279161, PRKD2, AC008635.1, AC008622.2, SAE1, KPTN, ENSG00000268061, ZNF541, BICRA, AC010519.1, BICRA-AS2, NOP53, SELENOW,
TPRX2, AC011466.1, CARD8, CARD8-AS1, ZNF114, ENSG00000268186, SULT2B1, SACK1E, AC022154.1, CA11, RASIP1, IZUMO1, HSD17B14, TULP2, NUCB1, NUCB1-AS1, BAX, GYS1, RUVBL2, ENSG00000269706, KCNA7, C19orf73, HRC, SLC17A7, SNORD33,
SNORD32A, RPS11, FCGRT, SCAF1, BCL2L12, IRF3, TSKS, RNU6-841P, AP2A1, LOC105372435, ENSG00000269352, VRK3, ZNF473, AC008655.2, ENSG00000142539, GARIN5A, EMC10, LRRC4B, SYT3, AC010325.2, C19orf48P, KLKP1, KLK4, KLK8, KLK10,
KLK13, CTU1, ENSG00000267990, ENSG00000269181, ENSG00000269580, SIGLEC6, SPACA6, ZNF577, ZNF649-AS1, ZNF649, ZNF615, ZNF841, ZNF616, ZNF766, ZNF480, AC010320.3, ZNF880, ZNF534, ZNF83, LOC122539214, ZNF600, ZNF320, ZNF888, ENSG00000269646, ZNF321P,
ZNF347, ZNF665, ENSG00000291131, ZNF813, ENSG00000269842, NLRP12, ENSG00000228323, ENSG00000232220, MIR935, NDUFA3, OSCAR, LENG1, ENSG00000224579, AC245884.1, LILRA2, ENSG00000186152, ENSG00000267265, GP6, PPP1R12C, AC010327.8, TNNT1, TNNI3, DNAAF3-AS1, ENSG00000267110, DNAAF3,
LOC124904795, SYT5, AC020922.4, TMEM238, ISOC2, ENSG00000279063, SBK3, ZNF579, ZNF865, ZNF784, ZNF581, ZNF580, EPN1, AC008735.2, NLRP4, LINC01864, ZNF787, ZNF444, ENSG00000266907, ZSCAN5A, AC006116.9, ZNF542P, ZNF667-AS1, ZNF667, ZNF470,
ZNF470-DT, ZNF71, ZIM2-AS1, ZNF264, ENSG00000268205, ZNF17, ZNF749, ZNF211, TPRG1LP1, ZNF551, ENSG00000269026, ENSG00000268750, ZNF587B, ZNF417, ENSG00000269476, ZNF256, ZNF606, ZNF606-AS1, LOC124904784, ZNF274, ERVK3-1, RNF225, ZNF584, ENSG00000232098, ZNF132,
ENSG00000269473, SLC27A5, AC012313.9, TRIM28, RN7SL525P, UBE2M, ENSG00000267858, MZF1, FAM110C, ACP1, ENSG00000233684, TMEM18-DT, TPO, TRAPPC12, AC108488.1, COLEC11, ENSG00000289300, RSAD2, CMPK2, RNF144A, KIDINS220, ENSG00000244310, ITGB1BP1, CPSF3, IAH1,
ADAM17, ENSG00000271855, GRHL1, LOC105373422, HPCAL1, LOC101929691, PDIA6, SLC66A3, MIR4429, ENSG00000239899, LOC100506405, AC012456.2, TRIB2, AC009486.2, LOC105373440, MYCN, MYCNOS, RN7SKP168, LINC01376, MIR4757, OSR1, ENSG00000235911, WDR35, WDR35-DT, SDC1,
PUM2, AC023137.1, AC012065.1, LDAH, LOC107985792, RPS13P4, WDCP, PFN4, ENSG00000276087, DNAJC27, DNAJC27-AS1, EFR3B, POMC, DTNB, KIF3C, SELENOI, ADGRF3, CIMIP2C, SLC35F6, CENPA, DPYSL5, MAPRE3, ABHD1, CAD, MPV17,
PPM1G, KRTCAP3, IFT172, LINC01460, LOC105374378, MRPL33, MIR4263, RNA5SP89, SPDYA, AC097724.1, ALK, LBH, ENSG00000280154, GALNT14, EHD3, SPAST, RASGRP3, CRIM1, FEZ2, HEATR5B, GPATCH11, EIF2AK2, QPCT, LINC03063, RMDN2,
CYP1B1-AS1, HNRNPLL, ENSG00000235586, DHX57, MORN2, ARHGEF33, LOC375196, ENSG00000227028, ENSG00000236533, RNU4-63P, EML4, EML4-AS1, RNU6-137P, ENSG00000232202, LINC01819, AC010883.3, ZFP36L2, LINC01126, THADA, DYNC2LI1, LRPPRC, ENSG00000288707, PREPL, CAMKMT, SIX2,
AC093702.1, SRBD1, PRKCE, EPAS1, LINC02583, LOC124906002, ENSG00000284608, SOCS5, ENSG00000222005, TTC7A, MCFD2, BCYRN1, EPCAM, FBXO11, LOC100506235, CHAC2, CIMIP6, SPTBN1, EML6, CFAP36, PPP4R3B-DT, PPP4R3B, LOC100129434, FANCL, AC007250.1,
BCL11A, PAPOLG, XPO1, COMMD1, B3GNT2, AC093159.1, OTX1, ENSG00000289943, PELI1, AFTPH, ENSG00000260101, MIR4434, ENSG00000288986, CEP68, LINC02245, AC012370.1, LOC105374780, ENSG00000214533, LINC01812, C1D, PPP3R1-AS1, CNRIP1, APLF, FBXO48, LINC01890,
BMP10, ANTXR1, AC114802.1, RNU6-1216P, RNA5SP96, GFPT1, SNRNP27, TIA1, AC022201.1, TGFA, RN7SL160P, LOC105374796, ENSG00000289327, CYP26B1, EXOC6B, EMX1, RAB11FIP5, AC010913.1, PRADC1, ALMS1, ENSG00000285068, DUSP11, STAMBP, ACTG2, DGUOK,
DGUOK-AS1, MOB1A, DCTN1, WDR54, ENSG00000159239, C2orf81, MRPL53, TLX2, ENSG00000108442, SEMA4F, LOC102724497, HK2, HK2-DT, LINC01291, TACR1, ENSG00000186854, ENSG00000290085, LINC01964, ENSG00000290110, RNU1-38P, ATOH8, ENSG00000232504, ENSG00000287628, CHMP3, CHMP3-AS1,
RNF103, RMND5A, RNF103-CHMP3, CD8A, ENSG00000266931, ANAPC1P2, AC092651.3, RNU2-63P, LOC105374852, RPIA, ZNF514, ZNF2, ZNF892, ENSG00000289370, KCNIP3, FAHD2A, LINC03052, ENSG00000291126, ADRA2B, TMEM127, CIAO1, SNRNP200, AC021188.1, LOC105373496, ARID5A,
LMAN2L, CNNM4, FAM178B, ANKRD36B, ACTR1B, LOC124900516, INPP4A, AC079447.1, C2orf15, LONRF2, PDCL3, ENSG00000289077, ENSG00000230140, RPL31, AC016738.1, TBC1D8, TBC1D8-AS1, CNOT11, RNF149, MIR5696, CREG2, RFX8, MAP4K4, ENSG00000281162, ENSG00000289167,
IL18RAP, POU3F3, ENSG00000233639, AC018730.1, ENSG00000235319, AC018802.2, NCK2, GCC2, SEPTIN10, SOWAHC, NPHP1, MIR4435-2HG, ANAPC1, TMEM87B, AC093675.1, ENSG00000278962, RGPD8, IL1A, IL1RN, PSD4, MIR1302-3, ENSG00000287165, WASH2P, RABL2A, RPL23AP7,
SLC35F5, ACTR3, ACTR3-AS1, EN1, STEAP3, DBI, C2orf76, SCTR-AS1, TMEM177, EPB41L5, TMEM185B, RALB, INHBB, GLI2, LOC124907880, CLASP1, NIFK-AS1, NIFK, TSN, LINC01823, ENSG00000286481, AC012508.1, AC012508.2, BIN1, ERCC3,
AC068282.1, AC010976.1, GPR17, AMMECR1L, AC012306.2, SAP130, UGGT1, ENSG00000289982, HS6ST1, PTPN18, GPR148, FAM168B, SMPD4BP, MZT2A, TMEM163, ENSG00000287463, MCM6, ENSG00000279166, ZEB2-AS1, ENSG00000275372, ENSG00000268580, ORC4, MBD5, EPC2, ENSG00000289474,
ENSG00000228236, LYPD6, MMADHC, MMADHC-DT, RND3, NMI, STAM2, AC079790.2, ENSG00000226213, KCNJ3, AC061961.1, NR4A2, GPD2, GALNT5, ERMN, ACVR1C, UPP2, PKP4, CCDC148, AC005042.2, PKP4-AS1, BAZ2B, CD302, AC009961.4, LY75,
LY75-CD302, RBMS1, MIR4785, TANK, ENSG00000224467, ENSG00000230918, LOC101929532, FAP, GCA, COBLL1, AC019197.1, TTC21B, STK39, CERS6, NOSTRIN, BBS5, ENSG00000251569, METTL5, UBR3, ERICH2, ENSG00000234350, GORASP2, TLK1, DCAF17, METTL8,
DYNC1I2, SLC25A12, HAT1, DLX2, DLX2-DT, ENSG00000232555, PDK1, ENSG00000225205, CDCA7, LINC01305, SP9, CIRSR, SCRN3, WIPF1, CHRNA1, CHN1, ATF2, MIR933, AC096649.1, HOXD11, HOXD8, HOXD1, HAGLR, MIR7704, MTX2,
HNRNPA3, AC079305.3, MIR4444-1, RBM45, OSBPL6, PLEKHA3, PDE1A, DNAJC10, NCKAP1, DUSP19, NUP35, FSIP2, ENSG00000226747, ITGAV, ZSWIM2, GULP1, OSGEPL1, OSGEPL1-AS1, AKAP19, MFSD6, NEMP2, NEMP2-DT, GLS, AC005540.1, STAT1,
MYO1B, MYO1B-AS1, CAVIN2, ENSG00000233766, TMEFF2, RNU6-169P, LINC01827, STK17B, HECW2-AS1, CCDC150, ENSG00000282836, PGAP1, MARS2, SATB2-AS1, SGO2, BZW1, BZW1-AS1, STRADB, TRAK2, NOP58, CARF, WDR12, CYP20A1, ENSG00000289294, ABI2,
RNU6-474P, PARD3B, INO80D, ENSG00000227946, AC007383.3, ENSG00000237580, ZDBF2, KLF7, MIR7845, AC007879.4, LINC01802, ENSG00000228111, IDH1, IDH1-AS1, PIKFYVE, AC016743.1, KANSL1L, AC006994.2, ACADL, LANCL1, ENSG00000288732, ENSG00000289002, ATIC, AC092844.1, FN1,
ENSG00000230695, LOC102724849, AC122136.1, XRCC5, LINC01963, RNA5SP120, ENSG00000233143, ARPC2, GPBAR1, CATIP-AS1, ENSG00000288819, CTDSP1, AC021016.3, BCS1L, ZNF142, CYP27A1, NHEJ1, ABCB6, DNPEP-AS1, GMPPA, AC053503.5, ASIC4, CHPF, TMEM198, STK11IP,
EPHA4, AC079834.2, FARSB, ACSL3, ENSG00000224121, ENSG00000234193, KCNE4, MRPL44, SERPINE2, FAM124B, MIR4439, IRS1, AC010735.2, COL4A4, COL4A3, SLC19A3, ENSG00000289157, CAB39, AC009407.1, LINC00471, NMUR1, ENSG00000289018, MIR1244-1, DIS3L2, EFHD1,
DGKD, AC013726.1, USP40, AC114812.2, DNAJB3, ARL4C, ENSG00000280744, LOC101927896, AGAP1, GBX2, GBX2-AS1, COPS8, COPS8-DT, MLPH, ENSG00000289261, RAMP1, UBE2F, UBE2F-SCLY, SCLY, ERFE, HES6, IFT54, TWIST2, CAPN10, CAPN10-DT,
PPP1R7, PASK, FARP2, D2HGDH, AC114730.1, ENSG00000235151, ENSG00000233806, NRSN2, TBC1D20, CSNK2A1, SCRT2, ENSG00000270299, FAM110A, PSMF1, AL110114.1, NSFL1C, NOP56, MIR1292, EBF4, CPXM1, ENSG00000241690, C20orf141, PTPRA, MRPS26, ITPA,
ENSG00000289494, SLC4A11, AL109976.1, DNAAF9, ADISSP, MAVS, AL031670.1, AL356414.1, LINC01433, RPS4XP2, RASSF2, SLC23A2, AL121890.4, PCNA, CDS2, ENSG00000233578, GPCPD1, TRMT6, MCM8, ENSG00000286235, ENSG00000182621, SNAP25, JAG1, AL050403.2, ISM1,
FLRT3, KAT14, PET117, RBBP9, RIN2, AL121761.1, NAA20, LINC00261, FOXA2, SSTR4, RNA5SP478, ENSG00000236168, ACSS1, ABHD12, GINS1, NINL, FRG1CP, ENSG00000291100, ENSG00000282870, ABALON, TPX2, ENSG00000289492, DUSP15, ENSG00000226239, AL121583.1,
ASXL1, C20orf203, DNMT3B, MAPRE1, E2F1, ZNF341, LOC124904890, ZNF341-AS1, RALY, RALY-AS1, ITCH, ENSG00000289720, DYNLRB1, ENSG00000231034, TP53INP2, ACSS2, MYH7B, GSS, ENSG00000279253, MMP24OS, EIF6, GDF5, ERGIC3, ROMO1, NFS1,
LOC124904972, AL035420.3, MYL9, RAB5IF, NDRG3, BLCAP, CTNNBL1, SNORA71A, SNORA71D, PPP1R16B, DHX35, ENSG00000261431, AL023803.3, LPIN3, SRSF6, ENSG00000288000, MYBL2, FITM2, HNF4A-AS1, CCN5, PABPC1L, ENSG00000283142, LOC101929863, SLPI, DBNDD2,
PIGT, WFDC10A, UBE2C, SNX21, PLTP, NCOA5, CDH22, SLC35H1, LOC124904917, SLC13A3, TP53RK, ENSG00000271784, EYA2, LOC100131496, LOC101927377, ENSG00000289329, ENSG00000289895, AL354813.1, SULF2, ENSG00000287335, SNAP23P1, CSE1L, CSE1L-DT, STAU1, KCNB1,
SLC9A8, RNF114, SNAI1, LINC01273, PARD6B, KCNG1, RNU6-347P, ENSG00000231703, ENSG00000197670, BCAS1, MIMS2, TFAP2C, RBM38, PCK1, AL035541.1, ENSG00000291067, RAB22A, VAPB, APCDD1L, APCDD1L-DT, STX16, STX16-NPEPL1, ENSG00000225806, NELFCD, ENSG00000285091,
TUBB1, SYCP2, MIR4533, ENSG00000130703, AL499627.1, LOC105376995, MIR133A2, AL357033.1, AL357033.3, ENSG00000277496, LINC00659, GID8, ENSG00000125514, LINC01056, ENSG00000225978, HAR1B, ENSG00000274915, AL096828.1, MIR124-3, YTHDF1, KCNQ2, EEF1A2, PPDPF, SRMS, FNDC11,
GMEB2, MHENCR, LIME1, ZBTB46, ENSG00000268858, DNAJC5, UCKL1, ZNF512B, SAMD10, RNU6-954P, ANKRD20A11P, SAMSN1, SAMSN1-AS1, LOC105372738, ASMER1, USP25, CXADR, BTG3, C21orf91, ENSG00000233236, MIR155, MRPL39, AP001442.1, APP, APP-DT,
ENSG00000232855, LOC124905067, HEMK2, LTN1, RWDD2B, USP16, AF129075.2, ENSG00000232118, SCAF4, AP000255.1, MIS18A, URB1, ENSG00000256073, CFAP298, CFAP298-TCP10L, SYNJ1, PAXBP1-AS1, LOC124900470, ENSG00000224427, ENSG00000223799, IL10RB, IFNGR2, TMEM50B, DNAJC28, GART,
SON, ITSN1, CRYZL1, LOC124905013, SETD4, DOP1B, ATP5MFP1, SIM2, HLCS-AS1, DSCR9, AP001437.1, AP001437.2, ENSG00000205622, ENSG00000288266, AF129408.1, HMGN1, LOC124900473, ENSG00000227702, C2CD2, ZBTB21, UMODL1-AS1, ABCG1, UBASH3A, RSPH1, RSPH1-DT,
NDUFV3, ENSG00000237864, RRP1, ENSG00000289546, PFKL, CFAP410, AP001062.2, ENSG00000230061, ENSG00000182912, KRTAP12-1, SUMO3, PTTG1IP, ENSG00000289009, AL844908.2, SLX9, LINC01547, BX322559.1, COL18A1-AS2, SLC19A1, ENSG00000288885, LINC01694, LOC101928796, AP001476.1, AP001476.2, SPATC1L,
MCM3AP-AS1, C21orf58, DIP2A, ENSG00000289421, PRMT2, XKR3, HDHD5, HDHD5-AS1, BCL2L13, ATP6V1E1, MIR648, MICAL3, USP18, SLC25A1, UFD1-AS1, C22orf39, ENSG00000230485, SEPT5-GP1BB, SEPTIN5, GP1BB, TXNRD2, MIR4761, ARVCF, ENSG00000236540, AC006547.3,
MIR3618, MIR1306, AC006547.2, ZDHHC8, LINC00896, AC007663.4, RNY1P9, AC007731.3, TMEM191A, SNAP29, PI4KA, ENSG00000284060, BCRP2, YDJC, SDF2L1, AP000553.3, MIR130B, ENSG00000284630, PPIL2, YPEL1, AP000553.8, PPM1F, ENSG00000224086, ENSG00000253242, IGLV6-57,
ENSG00000286129, IGLV1-51, IGLV9-49, IGLV1-40, ZNF280A, IGLV3-32, IGLV3-22, IGLV3-19, ENSG00000253234, GNAZ, BCR, BCRP8, ZDHHC8BP, GUSBP11, ENSG00000290440, CHCHD10, SLC2A11, AP000350.5, CABIN1, SPECC1L, ENSG00000215464, SPECC1L-ADORA2A, ADORA2A, HPS4, SRRD,
TFIP11, TFIP11-DT, TPST2, ENSG00000226912, PITPNB, TTC28-AS1, MIR3199-1, ENSG00000277460, MIR3199-2, HSCB, CHEK2, XBP1, Z93930.2, RNU6-1219P, EMID1, LOC102723305, THOC5, ZMAT5, UQCR10, ASCC2, ENSG00000289846, LIF-AS1, ENSG00000289888, CASTOR1, TBC1D10A,
SF3A1, CCDC157, RNF215, ENSG00000249590, RNU6-564P, AC004832.4, SEC14L4, GAL3ST1, DUSP18, OSBP2, SMTN, AC005005.3, SELENOM, LIMK2, PIK3IP1, ENSG00000228839, PATZ1, DRG1, DEPDC5, ENSG00000285404, ENSG00000227813, YWHAH-AS1, YWHAH, TIMP3, LINC01399,
HMGXB4, HMOX1, ENSG00000288777, AL049747.1, APOL6, Z95114.4, APOL4, APOL1, MYH9-DT, TXN2, EIF3D, MPST, ENSG00000287236, IL2RB, ENSG00000235237, C1QTNF6, CYTH4, LOC100506271, CDC42EP1, SH3BP1, ENSG00000285304, PDXP-DT, PDXP, RN7SL385P, LGALS1,
ENSG00000100101, NOL12, TRIOBP, EIF3L, TPTEP2-CSNK1E, DDX17, CBY1, FAM227A, TOMM22, ENSG00000228274, APOBEC3B, CBX7, PDGFB, SYNGR1, MIEF1, TMA7B, SACK1F, ENSG00000261202, ENSG00000229999, MRTFA, SLC25A17, RBX1, EP300, MIR1281, L3MBTL2,
TEF, PHF5A, POLR3H, PMM1, DESI1, XRCC6, SNU13, C22orf46P, CENPM, NAGA, Z99716.2, SMDT1, TCF20, ENSG00000182057, LINC01315, LOC101927344, SERHL, SERHL2, ARFGAP3, PACSIN2, TTLL1, MCAT, SCUBE1-AS1, PNPLA3, PARVB,
SHISAL1, RTL6, MIR1249, AL008718.2, SIRAL2, SMC1B, RIBC2, WNT7B, LOC730668, PPARA, CDPF1, ENSG00000289858, TTC38, CERK, MIR3667HG, ENSG00000226954, BRD1, ZBED4, TRABD, ENSG00000273137, TUBGCP6, ENSG00000288871, HDAC10, DENND6B, PPP6R2,
NCAPH2, LMF2, SCO2, TYMP, CIMAP1B, CHKB, CHKB-DT, RABL2B, RPL23AP82, TRNT1, BHLHE40, LMCD1, ENSG00000227110, AC034187.1, THUMPD3-AS1, SETD5, MTMR14, CPNE9, BRPF1, TADA3, ARPC4, ARPC4-TTLL3, IL17RC, ENSG00000288550, EMC3,
ENSG00000291224, AC022007.1, CIDECP1, FANCD2, ENSG00000291078, IRAK2, TATDN2, ENSG00000289763, ENSG00000272410, GHRLOS, ENSG00000276678, SEC13, ATP2B2-IT1, AC027128.1, HRH1, ATG7, CSTBP1, PPARG, MKRN2, CAND2, RPL32, SNORA7A, IQSEC1, ENSG00000223398, HDAC11,
HDAC11-AS1, LINC00620, CHCHD4, LINC01267, AC087591.1, MRPS25, CAPN7, COL6A4P1, EAF1, METTL6, AC090945.1, AC090948.2, LINC00690, KAT2B, SGO1, ENSG00000231304, UBE2E1, THRB, ENSG00000228791, ENSG00000265028, ENSG00000272554, RARB, ENSG00000230465, ENSG00000272282, CMC1,
ENSG00000287774, TGFBR2, KLHL25P1, THRAP3P1, CMTM7, CMTM6, CNOT10, CCR4, FBXL2, LOC124909362, UBP1, ENSG00000290046, ITGA9, ITGA9-AS1, VILL, PLCD1, DLEC1, SLC22A14, DDTP1, WDR48, SCN11A, SLC25A38, AC104850.2, ENTPD3, ULK4,
TRAK1, CCK, AC018358.1, VIPR1, SS18L2, SEC22C, NKTR, ZBTB47, HHATL, HHATL-AS1, CCDC13, POMGNT2, ABHD5, ENSG00000271192, MIR138-1, TCAIM, AC104187.1, C3orf86P, ZNF445, ZNF852, ENSG00000233509, TMEM42, MIR564, EXOSC7, ZDHHC3,
CDCP1, TMEM158, LIMD1, AC099782.2, CCRL2, CCR5AS, LRRC2-AS1, LRRC2, KIF9, SCAP, ELP6, ZNF589, CCDC51, TMA7, ENSG00000164053, AC134772.1, UCN2, UQCRC1, SLC26A6, CELSR3, NCKIPSD, PRKAR2A, PRKAR2A-AS1, SLC25A20, ARIH2,
ARIH2OS, QRICH1, ENSG00000290315, USP19, LAMB2, MIR4271, GPX1, ENSG00000283189, NICN1, DAG1, BSN, BSN-DT, APEH, GMPPB, IP6K1, INKA1, TRAIP, MST1R, AC105935.1, RBM5, MIR5787, LSMEM2, IFRD2, HYAL2, TUSC2,
TMEM115, RNA5SP131, AC096920.1, CISH, MAPKAPK3, ENSG00000273356, MANF, ENSG00000288988, RAD54L2, ENSG00000280422, ABHD14A-ACY1, ABHD14A, ENSG00000272762, DUSP7, POC1A, ENSG00000242849, TWF2-DT, TWF2, NT5DC2, GNL3, PBRM1, NEK4, STIMATE, STIMATE-MUSTN1, RFT1,
TKT, DCP1A, CACNA1D, WNT5A, CCDC66, TASOR, SPATA12, ENSG00000174840, AC092418.2, ABHD6, PDHB, KCTD6, AC116036.2, FAM107A, AC126121.2, PTPRG, ADAMTS9-AS2, MAGI1, SLC25A26, KBTBD8, AC020655.1, EOGT, UBA3, ARL6IP5, LOC105377155,
CCDC137P1, AC112219.2, LINC02047, FAM86DP, LINC02018, LINC02050, AC017015.2, VGLL3, LINC00506, MIR4795, ENSG00000234629, LINC00879, ARL6, CRYBG3, ENSG00000282527, ENSG00000285635, DCBLD2, AC091212.1, FILIP1L, TFG, SENP7, PCNP, ZBTB11, ZBTB11-AS1, RPL24,
ENSG00000244119, NFKBIZ, RDUR, CD47, LINC01215, IFT57, MYH15, MORC1, LINC00488, AC063923.2, PHLDB2, C3orf52, SLC9C1, BOC, SIDT1, USF3, ZDHHC23, AC128687.2, ENSG00000244157, LINC03051, B4GALT4, CD80, PLA1A, AC069444.1, ENSG00000240471,
GPR156, HGD, FBXO40, GOLGB1, ENSG00000288868, PARP9, DTX3L, SEC22A, ADCY5, CCDC14, UMPS, ENSG00000288713, ENSG00000244286, 7SK, ITGB5, MIR5092, ZNF148, ENSG00000289324, SLC41A3, SLC41A3-AS1, ZXDC, CHST13, PLXNA1, MIR7976, MCM2,
EEFSEC, RUVBL1, ENSG00000239503, HMCES, AC137695.3, ENSG00000206417, H1-10, ASTE1, NEK11, ENSG00000250129, NUDT16L2P, NUDT16-DT, UBA5, NPHP3, NPHP3-AS1, NPHP3-ACAD11, RYK, AC010207.1, PPP2R3A, MSL2, PCCB, SLC35G2, ENSG00000214283, MRAS, PIK3CB,
LINC01391, LOC124909439, MRPS22, ENSG00000249540, AC117383.1, ENSG00000288585, XRN1, ATR, TRPC1, AC072028.1, U2SURP, U2SURP-AS1, CHST2, PLSCR2, GYG1, HLTF, HLTF-AS1, AC108751.4, COMMD2, ENSG00000289086, SELENOT, LOC124909446, MED12L, AADACP1, ENSG00000238755,
LOC105374171, MME, MISO1, GMPS, TIPARP, LINC00886, ENSG00000239706, LINC00880, VEPH1, MLF1, MLF1-DT, GFM1, LOC100287290, IQCJ-SCHIP1, SMC4, TRIM59, TRIM59-IFT80, SPTSSB, MTND4LP10, ENSG00000242178, ZBBX, PDCD10, TERC, Telomerase-vert, ACTRT3,
AC078802.1, MYNN, ENSG00000244039, PHC3, NCEH1, AC108667.2, RNU6-681P, LINC00501, LINC02015, ZMAT3, KCNMB3, GNB4, RPL29P34, LOC124906348, CCDC39-AS1, CCDC39, FXR1, AC083801.2, AC092953.2, DCUN1D1, B3GNT5, KLHL6, KLHL24, YEATS2, MAP6D1,
PARL, RPSAP31, ENSG00000283765, AC131235.3, DVL3, MIR1224, FAM131A, THPO, ENSG00000289500, ENSG00000283625, EPHB3, MAGEF1, LOC107986163, AC107294.1, AC107294.3, ENSG00000288576, VPS8, EHHADH, SENP2, CRYGS, ENSG00000283390, SNORD2, RFC4, ENSG00000233565, ST6GAL1,
AC092941.2, LPP, TPRG1, ENSG00000234076, P3H2, P3H2-AS1, GMNC, OPA1, EEF1A1P23, ENSG00000225742, CPN2, ATP13A3, ENSG00000233058, ENSG00000231770, ENSG00000288979, TMEM44, ENSG00000229334, MIR3137, LOC124909475, XXYLT1, TNK2, AC124944.3, ENSG00000289747, ENSG00000260261, ENSG00000290762
